Organism: Gallus gallus
Source: Gene Ontology annotations
Aspect: molecular function
Evidence codes: IBA biological aspect of ancestor

Genes annotated directly (1):
- IL9R: enables, IBA

GO term: interleukin-9 receptor activity
Combining with interleukin-9 and transmitting the signal from one side of the membrane to the other to initiate a change in cell activity.
Identifier: GO:0004919
Synonyms: IL-9 receptor activity; IL-9R
Parent terms: is a cytokine receptor activity
